SEM HAEMATOPOIETIC AND LYMPHOID TISSUE
Homo sapiens, Enrichr library Cancer Cell Line Encyclopedia

Set type: genes highly expressed in a cancer cell line relative to other lines
Resource: https://portals.broadinstitute.org/ccle/home

Genes (125):
AAK1 ADGRF3 AGO4 ANP32D ANXA2R APBA1 AQP8 ARPP21 ATP8B4 ATRNL1 BANK1 BCL2 C17orf67 CACNA2D4 CACNB4 CCDC81 CD19 CD72 CD96 CDK14 CLEC14A CLECL1 CPXM1 CST7 DPT
DTNB ERG ERMN FAM30A FAM53B FLT3 FUT7 GP9 GPR171 HMHB1 HSPB7 HTR1F HVCN1 IGLL1 IKZF2 IL21R IRAK3 IRGM JMJD1C KCNK3 KCNMB1 KLRC4 LAMP5 LEF1 LINC00921
LINC02909 LIPC LOC100128788 LOC100130458 LOC100130503 LOC100130950 LOC100505716 LOC100505801 LOC100506374 LOC100506762 LOC100507049 LOC100507278 LOC100507449 LOC100652740 LOC100652904 LOC100653021 LOC283392 LOC286367 LOC400456 LOC641518 LOC728175 LPAR4 LPAR5 LRRFIP2 LY86
MED12L NARS2 NCF4 NIPSNAP3B NLRP3 P2RX1 P2RY12 PAN3 PAN3-AS1 PARP15 PCDHGC3 PCDHGC5 PDE6B POMC PPP2R5C PROM1 PRSS12 PTK2B PTPRR RAD9B RUNX1 SAMHD1 SCML4 SLAMF1 SLC22A16
SLC23A1 SLC25A41 SLC7A3 SPTLC2 SRPK3 TAPT1 TBC1D14 TBXAS1 TCL1A THRAP3 TIPE2 TLR10 TRAC TRAJ41 TSIX TTF1 TTPA UBASH3B VAT1L VENTX VPREB1 ZAP70 ZC3H12D ZCCHC7 ZSCAN12
